Phenotype: Obstructive sleep apnea
Species: Homo sapiens
Database: Human Phenotype Ontology gene annotations
Description: Obstructive Sleep Apnea is a condition characterized by the obstruction of the airway and pauses in breathing during sleep, which occur multiple times throughout the night. It is related to the relaxation of muscle tone that typically happens during sleep, leading to a partial collapse of the soft tissues in the airway and causing airflow obstruction.
Identifier: HP:0002870
Parent terms: is a Sleep apnea

Genes with this phenotype in their diseases (92):
- ACBD6 (acyl-CoA binding domain containing 6): neurodevelopmental disorder with progressive movement abnormalities (OMIM:620785, 1/45)
- ADAMTSL2 (ADAMTS like 2): Geleophysic dysplasia (ORPHA:2623, occasional)
- ADRA2A (adrenoceptor alpha 2A): lipodystrophy, familial partial, type 8 (OMIM:620679, 1/3)
- AHDC1 (AT-hook DNA binding motif containing 1): AHDC1-related intellectual disability-obstructive sleep apnea-mild dysmorphism syndrome (ORPHA:412069, frequent); AHDC1-related intellectual disability - obstructive sleep apnea - mild dysmorphism syndrome (OMIM:615829, 8/9)
- ALPK3 (alpha kinase 3): cardiomyopathy, familial hypertrophic 27 (OMIM:618052, 1/1)
- AMOTL1 (angiomotin like 1): craniofaciocardiohepatic syndrome (OMIM:621192, 2/2)
- ARCN1 (archain 1 coat protein complex I subunit delta): short stature, rhizomelic, with microcephaly, micrognathia, and developmental delay (OMIM:617164, 1/4)
- ASXL1 (ASXL transcriptional regulator 1): Bohring-Opitz syndrome (ORPHA:97297, frequent)
- ATN1 (atrophin 1): congenital hypotonia, epilepsy, developmental delay, and digital anomalies (OMIM:618494, 3/8)
- ATXN7L3 (ataxin 7 like 3): Harel-Tora neurodevelopmental syndrome (OMIM:621377, 1/1)
- BICD2 (BICD cargo adaptor 2): autosomal dominant childhood-onset proximal spinal muscular atrophy with contractures (OMIM:615290, 4/18)
- BMP2 (bone morphogenetic protein 2): short stature, facial dysmorphism, and skeletal anomalies with or without cardiac anomalies 1 (OMIM:617877, 4/11)
- CA2 (carbonic anhydrase 2): Osteopetrosis with renal tubular acidosis (ORPHA:2785, very rare)
- CACNA1C (calcium voltage-gated channel subunit alpha1 C): neurodevelopmental disorder with hypotonia, language delay, and skeletal defects with or without seizures (OMIM:620029, 1/1)
- CACNA2D1 (calcium voltage-gated channel auxiliary subunit alpha2delta 1): developmental and epileptic encephalopathy 110 (OMIM:620149, 1/2)
- CAPRIN1 (cell cycle associated protein 1): neurodevelopmental disorder with language impairment, autism, and attention deficit-hyperactivity disorder (OMIM:620782, 2/12)
- CCDC47 (coiled-coil domain containing 47): trichohepatoneurodevelopmental syndrome (OMIM:618268, 3/4)
- CDC42BPB (CDC42 binding protein kinase beta): Chilton-Okur-Chung neurodevelopmental syndrome (OMIM:619841, 2/14)
- CHAMP1 (chromosome alignment maintaining phosphoprotein 1): neurodevelopmental disorder with hypotonia, impaired language, and dysmorphic features (OMIM:616579, 1/2)
- CNBP (CCHC-type zinc finger nucleic acid binding protein): Proximal myotonic myopathy (ORPHA:606, occasional)
- CREBBP (CREB binding lysine acetyltransferase): Rubinstein-Taybi syndrome due to 16p13.3 microdeletion (ORPHA:353281, frequent); Rubinstein-Taybi syndrome due to CREBBP mutations (OMIM:180849); Rubinstein-Taybi syndrome due to CREBBP mutations (ORPHA:353277, frequent)
- CRELD1 (CRELD disulfide isomerase 1): Jeffries-Lakhani neurodevelopmental syndrome (OMIM:620771, 3/18)
- CTSK (cathepsin K): Pycnodysostosis (ORPHA:763, frequent)
- DDB1 (damage specific DNA binding protein 1): White-Kernohan syndrome (OMIM:619426, 1/8)
- DHRSX (dehydrogenase/reductase X-linked): congenital disorder of glycosylation, type 1DD (OMIM:301133, 1/4)
- DMD (dystrophin): Duchenne muscular dystrophy (OMIM:310200, 1/1)
- DNA2 (DNA replication helicase/nuclease 2): DNA2-related mitochondrial DNA deletion syndrome (ORPHA:352470, frequent); mitochondrial DNA deletion syndrome with progressive myopathy (OMIM:615156, 1/4)
- DOT1L (DOT1 like histone lysine methyltransferase): Nil-Deshwar neurodevelopmental syndrome (OMIM:621265, 1/1)
- DPH5 (diphthamide biosynthesis 5): neurodevelopmental disorder with short stature, prominent forehead, and feeding difficulties (OMIM:620070, 1/5)
- DVL1 (dishevelled segment polarity protein 1): autosomal dominant Robinow syndrome 2 (OMIM:616331, 3/8)
- EDN1 (endothelin 1): Auriculocondylar syndrome (ORPHA:137888, frequent)
- EP300 (EP300 lysine acetyltransferase): Rubinstein-Taybi syndrome due to EP300 haploinsufficiency (ORPHA:353284, frequent); Rubinstein-Taybi syndrome due to CREBBP mutations (OMIM:180849)
- EXOC2 (exocyst complex component 2): neurodevelopmental disorder with dysmorphic facies and cerebellar hypoplasia (OMIM:619306, 1/3)
- FBN1 (fibrillin 1): Geleophysic dysplasia (ORPHA:2623, occasional)
- FBXO28 (F-box protein 28): developmental and epileptic encephalopathy 100 (OMIM:619777, 1/1)
- FGFR3 (fibroblast growth factor receptor 3): Achondroplasia (ORPHA:15, frequent)
- FLNA (filamin A): Melnick-Needles syndrome (OMIM:309350, 1/1)
- FLVCR1 (FLVCR choline and heme transporter 1): neurodevelopmental disorder with microcephaly, absent speech, and hypotonia (OMIM:621060, 2/2)
- FXR1 (FMR1 autosomal homolog 1): myopathy, congenital, with respiratory insufficiency and bone fractures (OMIM:618822, 3/3); myopathy, congenital proximal, with minicore lesions (OMIM:618823)
- GNAI3 (G protein subunit alpha i3): Auriculocondylar syndrome (ORPHA:137888, frequent)
- GNPTAB (N-acetylglucosamine-1-phosphate transferase subunits alpha and beta): Mucolipidosis type II (ORPHA:576, frequent)
- GRB10 (growth factor receptor bound protein 10): Silver-Russell syndrome due to maternal uniparental disomy of chromosome 7 (ORPHA:96182, occasional)
- GRHL3 (grainyhead like transcription factor 3): Cleft hard palate (ORPHA:101023, frequent)
- GRIN1 (glutamate ionotropic receptor NMDA type subunit 1): neurodevelopmental disorder with or without hyperkinetic movements and seizures, autosomal dominant (OMIM:614254, 1/4)
- GUSB (glucuronidase beta): mucopolysaccharidosis type 7 (OMIM:253220, 7/20)
- H4C5 (H4 clustered histone 5): Tessadori-Van Haaften neurodevelopmental syndrome 3 (OMIM:619950, 1/17)
- HNRNPC (heterogeneous nuclear ribonucleoprotein C): intellectual developmental disorder, autosomal dominant 74 (OMIM:620688, 3/12)
- HRAS (HRas proto-oncogene, GTPase): Costello syndrome (OMIM:218040)
- IDS (iduronate 2-sulfatase): mucopolysaccharidosis type 2 (OMIM:309900)
- IDUA (alpha-L-iduronidase): Scheie syndrome (OMIM:607016); Hurler-Scheie syndrome (OMIM:607015)
- KCNK3 (potassium two pore domain channel subfamily K member 3): developmental delay with sleep apnea (OMIM:621402, 3/8)
- LRPPRC (leucine rich pentatricopeptide repeat containing): Congenital lactic acidosis, Saguenay-Lac-Saint-Jean type (ORPHA:70472, occasional)
- LTBP3 (latent transforming growth factor beta binding protein 3): Geleophysic dysplasia (ORPHA:2623, occasional)
- MAGEL2 (MAGE family member L2): Prader-Willi syndrome due to paternal deletion of 15q11q13 type 2 (ORPHA:177904, occasional); Prader-Willi syndrome due to paternal deletion of 15q11q13 type 1 (ORPHA:177901, occasional); Schaaf-Yang syndrome (ORPHA:398069, occasional); 1 more
- MCM3AP (minichromosome maintenance complex component 3 associated protein): peripheral neuropathy, autosomal recessive, with or without impaired intellectual development (OMIM:618124, 1/9)
- MED16 (mediator complex subunit 16): Guillouet-Gordon syndrome (OMIM:621220, 1/1)
- MOG (myelin oligodendrocyte glycoprotein): narcolepsy 7 (OMIM:614250, 3/6)
- MSL2 (MSL complex subunit 2): Karayol-Borroto-Haghshenas neurodevelopmental syndrome (OMIM:620985, 2/2)
- NACC1 (nucleus accumbens associated 1): neurodevelopmental disorder with epilepsy, cataracts, feeding difficulties, and delayed brain myelination (OMIM:617393, 1/7)
- NDN (necdin, MAGE family member): Prader-Willi syndrome due to paternal deletion of 15q11q13 type 2 (ORPHA:177904, occasional); Prader-Willi syndrome due to paternal deletion of 15q11q13 type 1 (ORPHA:177901, occasional); Prader-Willi syndrome due to maternal uniparental disomy of chromosome 15 (ORPHA:98754, occasional)
- NFIX (nuclear factor I X): Marshall-Smith syndrome (OMIM:602535, 9/15)
- NGLY1 (N-glycanase 1): Alacrimia-choreoathetosis-liver dysfunction syndrome (ORPHA:404454, frequent)
- NONO (non-POU domain containing octamer binding): Macrocephaly-intellectual disability-left ventricular non compaction syndrome (ORPHA:466791, occasional)
- NOTCH3 (notch receptor 3): lateral meningocele syndrome (OMIM:130720, 3/4)
- OCA2 (OCA2 melanosomal transmembrane protein): Prader-Willi syndrome due to paternal deletion of 15q11q13 type 2 (ORPHA:177904, occasional); Prader-Willi syndrome due to paternal deletion of 15q11q13 type 1 (ORPHA:177901, occasional); Prader-Willi syndrome due to maternal uniparental disomy of chromosome 15 (ORPHA:98754, occasional)
- PCGF2 (polycomb group ring finger 2): turnpenny-fry syndrome (OMIM:618371)
- PIGT (phosphatidylinositol glycan anchor biosynthesis class T): Intellectual disability-seizures-hypophosphatasia-ophthalmic-skeletal anomalies syndrome (ORPHA:369837, occasional)
- PLCB4 (phospholipase C beta 4): Auriculocondylar syndrome (ORPHA:137888, frequent)
- POGZ (pogo transposable element derived with ZNF domain): White-Sutton syndrome (ORPHA:468678, very rare); intellectual disability-microcephaly-strabismus-behavioral abnormalities syndrome (OMIM:616364, 2/5)
- PRKAR1B (protein kinase cAMP-dependent type I regulatory subunit beta): Marbach-Schaaf neurodevelopmental syndrome (OMIM:619680, 2/6)
- PRR12 (proline rich 12): neuroocular syndrome 1 (OMIM:619539, 1/3)
- PTH1R (parathyroid hormone 1 receptor): metaphyseal chondrodysplasia, Jansen type (OMIM:156400, 2/6)
- RAB11B (RAB11B, member RAS oncogene family): neurodevelopmental disorder with ataxic gait, absent speech, and decreased cortical white matter (OMIM:617807, 1/5)
- RECQL4 (RecQ like helicase 4): Baller-Gerold syndrome (OMIM:218600, 1/6)
- RFC4 (replication factor C subunit 4): Morimoto-Ryu-Malicdan neuromuscular syndrome (OMIM:621010, 1/1)
- RNH1 (ribonuclease/angiogenin inhibitor 1): encephalitis, acute, infection-induced, susceptibility to, 12 (OMIM:620461, 1/2)
- RNU2-2 (RNA, U2 small nuclear 2): developmental and epileptic encephalopathy 119 (OMIM:621304, 1/1)
- SATB2 (SATB homeobox 2): SATB2-associated syndrome due to a chromosomal rearrangement (ORPHA:251028, occasional)
- SH3BP2 (SH3 domain binding protein 2): Cherubism (ORPHA:184, occasional)
- SIM1 (SIM bHLH transcription factor 1): SIM1-related Prader-Willi-like syndrome (ORPHA:398079, occasional)
- SKI (SKI proto-oncogene): Shprintzen-Goldberg syndrome (OMIM:182212, 6/37)
- SNRPN (small nuclear ribonucleoprotein polypeptide N): Prader-Willi syndrome due to paternal deletion of 15q11q13 type 2 (ORPHA:177904, occasional); Prader-Willi syndrome due to paternal deletion of 15q11q13 type 1 (ORPHA:177901, occasional); Prader-Willi syndrome due to maternal uniparental disomy of chromosome 15 (ORPHA:98754, occasional)
- SOX17 (SRY-box transcription factor 17): primary pulmonary hypertension 7 (OMIM:621248, 2/2)
- TERT (telomerase reverse transcriptase): pulmonary fibrosis and/or bone marrow failure, Telomere-related, 1 (OMIM:614742, 11/134)
- TGFBR1 (transforming growth factor beta receptor 1): Loeys-Dietz syndrome 1 (OMIM:609192, 1/2)
- TNNT1 (troponin T1, slow skeletal type): nemaline myopathy 5C, autosomal dominant (OMIM:620389, 1/9)
- TRPV4 (transient receptor potential cation channel subfamily V member 4): Charcot-Marie-Tooth disease axonal type 2C (OMIM:606071)
- UBB (ubiquitin B): Cleft hard palate (ORPHA:101023, frequent)
- WSB2 (WD repeat and SOCS box containing 2): Luo-Agrawal neurodevelopmental syndrome (OMIM:621552, 1/1)
- ZFX (zinc finger protein X-linked): intellectual developmental disorder, X-linked, syndromic 37 (OMIM:301118, 4/18)
- ZMYM2 (zinc finger MYM-type containing 2): neurodevelopmental-craniofacial syndrome with variable renal and cardiac abnormalities (OMIM:619522, 1/19)
- ZNF462 (zinc finger protein 462): Weiss-Kruszka Syndrome (ORPHA:502430, occasional)
